Therapeutic Target Database, clinical trial target

Drugs by highest clinical status
Phase 4: LAROPIPRANT (inhibitor)
Phase 3: Fevipiprant; Setipiprant (antagonist)
Phase 2/3: Ramatroban (antagonist)
Phase 2: ADC-3680 (antagonist); ARRY-502 (modulator); QAV-680 (antagonist); AP-761 (antagonist); AZD1981 (antagonist); OC-000459 (antagonist); GB001; BBI-5000; AMG 853 (modulator)
Phase 1: AM-461 (antagonist); MK-7246 (modulator); AM-211 (antagonist)
Clinical trial: PGF2alpha (agonist)
Discontinued in Phase 1: RG-7185 (antagonist); AZD5985 (antagonist); AZD8075 (antagonist)
Investigative: 13,14-dihydro-15-keto-PGD2 (agonist); 2-(2-benzhydryl-4-phenylthiazol-5-yl)acetic acid (inhibitor); 2-(4-bromo-2-cyclohexylphenoxy)acetic acid (inhibitor); 15-deoxy-Delta12,14-PGD2 (agonist); 2-(4-cyano-2-cyclohexylphenoxy)acetic acid (inhibitor); 2-(2-cyclohexyl-4-methoxyphenoxy)acetic acid (inhibitor); 2-(4-chloro-2-cycloheptylphenoxy)acetic acid (inhibitor); 2-(2-cyclohexylphenoxy)acetic acid (inhibitor); CAY 10471 (agonist); 2-(4-bromo-2-formylphenoxy)acetic acid (inhibitor); 15(S)-15-methyl-PGD2 (agonist); Methyl 2-(4-chloro-2-cyclohexylphenoxy)acetate (inhibitor); 15(R)-15-methyl-PGD2 (agonist); 2-(2-allyl-4-chlorophenoxy)acetic acid (inhibitor); 2-(2,4-diphenylthiazol-5-yl)acetic acid (inhibitor); 2-(4-bromo-2-tert-butylphenoxy)acetic acid (inhibitor); AM-156 (antagonist); 2-(4-chloro-2-cyclopentylphenoxy)acetic acid (inhibitor); 2-(2-formylphenoxy)acetic acid (inhibitor); 3-(4-chloro-2-cyclohexylphenoxy)propanoic acid (inhibitor); 2-(2-acetyl-4-bromophenoxy)acetic acid (inhibitor); IW-1221 (inhibitor); L-888607 (inhibitor); 2-(4-chloro-2-cyclohexylphenoxy)acetic acid (inhibitor); 2-(4-bromo-2-(hydroxymethyl)phenoxy)acetic acid (inhibitor); 2-(2-cyclohexyl-4-methylphenoxy)acetic acid (inhibitor); 2-(2-benzoyl-4-bromophenoxy)acetic acid (inhibitor); ADC-9971 (antagonist); 4-(4-chloro-2-cyclohexylphenoxy)butanoic acid (inhibitor); PGD3 (agonist); 13,14-dihydro-15-keto-PGF2alpha (agonist); 2-(2-cyclohexyl-4-fluorophenoxy)acetic acid (inhibitor); 15-deoxy-Delta12,14-PGJ2 (agonist); Delta12-PGJ2 (agonist); L-888,291 (agonist); PGJ2 (agonist); PGD2 (agonist); U46619 (agonist)

Function: Receptor for prostaglandin D2 (PGD2). Coupled to the G(i)-protein. Receptor activation may result in pertussis toxin- sensitive decreases in cAMP levels and Ca(2+) mobilization. PI3K signaling is also implicated in mediating PTGDR2 effects. PGD2 induced receptor internalization. CRTH2 internalization can be regulated by diverse kinases such as, PKC, PKA, ADRBK1/GRK2, GPRK5/GRK5 and GRK6. Receptoractivation is responsible, at least in part, in immune regulation and allergic/inflammation responses.
Class: GPCR rhodopsin
Synonyms: PTGDR2; Chemoattractant receptor-homologous molecule expressed on Th2 cells; CD294
Gene: PTGDR2
Target: Prostaglandin D2 receptor 2 (PTGDR2)
